Organism: Mus musculus
Source: Enrichr library KOMP2 Mouse Phenotypes 2022
Set type: genes associated with a phenotype
Resource: https://www.mousephenotype.org/

Genes (44):
Erlin1, Baz1a, Rttn, Ifit3, Ranbp17, Rab39b, Trh, Smchd1, Clcnkb, Pyroxd1, Tecr, Mmp2, Gnptab, Nme2, Slfn14, Dpyd, Tspan32, Cxadr, Rnf135, Cox20, Mllt6, Rnase6, Slc12a5, Myo6, Pals2,
Slc29a3, Xaf1, Rufy3, Upf3b, Sec24d, Rnase13, Fgf20, Pck2, Tmem209, Dnase1l2, Dync2i1, Rnf144a, Pdcd6ip, Ptp4a2, Ppfibp2, Wasf2, Sufu, Slc36a1, Amelx

Gene list: Abnormal Stomach Morphology (MP:0000470)
